Organism: Rattus norvegicus
Source: miEAA, miRWalk GO mature

microRNAs (5):
rno-miR-320-3p rno-miR-15b-5p rno-miR-1-3p rno-miR-16-5p rno-miR-206-3p

microRNA set: GO0030307 positive regulation of cell growth
